Gene set: TG(18:2(9Z,12Z)/20:3n6/22:2(13Z,16Z))
Species: Homo sapiens
Database: Harmonizome dataset HMDB Metabolites of Enzymes
Link: http://www.hmdb.ca/metabolites/HMDB52671
Set type: metabolite
Association: protein-metabolite associations by manual literature curation
Measurement: association by literature curation

Genes (34):
- CETP (cholesteryl ester transfer protein)
- MOGAT1 (monoacylglycerol O-acyltransferase 1)
- APOB (apolipoprotein B)
- LIPE (lipase E, hormone sensitive type)
- LIPG (lipase G, endothelial type)
- CEL (carboxyl ester lipase)
- MOGAT2 (monoacylglycerol O-acyltransferase 2)
- SLC27A1 (solute carrier family 27 member 1)
- PNLIPRP2 (pancreatic lipase related protein 2 (gene/pseudogene))
- MTTP (microsomal triglyceride transfer protein)
- MOGAT3 (monoacylglycerol O-acyltransferase 3)
- CPT1B (carnitine palmitoyltransferase 1B)
- DGAT2 (diacylglycerol O-acyltransferase 2)
- PNLIP (pancreatic lipase)
- PNLIPRP1 (pancreatic lipase related protein 1)
- P4HB (prolyl 4-hydroxylase subunit beta)
- APOE (apolipoprotein E)
- LIPA (lipase A, lysosomal acid type)
- APOA4 (apolipoprotein A4)
- CD36 (CD36 molecule (CD36 blood group))
- APOC3 (apolipoprotein C3)
- PLB1 (phospholipase B1)
- PNPLA4 (patatin like domain 4, phospholipase and triacylglycerol lipase)
- CPT1A (carnitine palmitoyltransferase 1A)
- CPT2 (carnitine palmitoyltransferase 2)
- APOA1 (apolipoprotein A1)
- APOA5 (apolipoprotein A5)
- PNPLA3 (patatin like domain 3, 1-acylglycerol-3-phosphate O-acyltransferase)
- LIPF (lipase F, gastric type)
- DGAT1 (diacylglycerol O-acyltransferase 1)
- LIPC (lipase C, hepatic type)
- CES1 (carboxylesterase 1)
- LPL (lipoprotein lipase)
- MGLL (monoglyceride lipase)
